PMC3766266-1476-4598-12-70-S2.xlsx-DePreter 23 Down-Gene ID
Homo sapiens, Enrichr library Rummagene signatures

Study: PMC3766266
Set type: gene sets mined from supplementary tables of open-access papers
Resource: https://rummagene.com/

Labelled down (964):
AAK1, ABCA3, ABCA5, ABCC10, ABCD3, ABI1, ABLIM3, ABRAXAS2, ACTB, ACTL6B, ACTR1A, ACVR1, ACVR1B, ACYP1, ADCY1, ADCY9, ADGRB2, ADGRB3, ADGRF5, ADGRG1, ADRB2, AFF1, AGL, AGO1, AGTPBP1,
AHI1, AK5, AKAP11, AKAP6, AKAP9, ALAD, ALCAM, ALDOC, AMIGO2, ANKRA2, ANKRD12, ANKRD17, ANKRD46, ANKS1A, ANXA5, ANXA7, AP3S2, APBA2, API5, APLNR, APOLD1, APPBP2, ARAP2, ARFGAP3, ARFGEF2,
ARHGAP1, ARHGAP22, ARHGEF10L, ARHGEF3, ARID1A, ARID3B, ARIH1, ARL6IP5, ARMC8, ARMCX3, ARPC1A, ARPC2, ARPP19, ASCC3, ASF1A, ASTN1, ATG12, ATG5, ATP1B1, ATP2B4, ATP2C1, ATP5IF1, ATP5MF, ATP6V0A1, ATP6V0E2,
ATP6V1A, ATP6V1B2, ATP6V1F, ATP6V1G1, ATP6V1G2, ATP7A, ATP8A1, ATP9A, ATRN, ATXN1, AUH, AUTS2, BACE1, BAZ2B, BBS4, BBS9, BCL11B, BDH2, BEND5, BICD2, BICRAL, BLTP1, BPGM, BPTF, BRAP,
BSCL2, BSDC1, BTBD1, BTBD3, BTBD8, BTN2A1, BTN2A2, BTN2A3P, C1D, CAB39, CACNA2D3, CACNB3, CALB1, CAMK2B, CAMK2G, CAMTA1, CANT1, CAP1, CAPZA2, CAPZB, CASD1, CASP8AP2, CBFA2T2, CBLB, CBR4,
CBX7, CCDC28A, CCDC92, CCDC93, CCNT2, CCP110, CCPG1, CCSER2, CD164, CD200, CD44, CD9, CDC40, CDC42, CDC42EP4, CDH11, CDH18, CDH4, CDIPT, CDK12, CDK13, CELSR2, CEP104, CEP350, CEP63,
CERT1, CHD5, CHD9, CHGA, CHGB, CHMP5, CHN2, CLCN3, CLCN6, CLGN, CLINT1, CLIP1, CLIP2, CLIP3, CLK1, CLSTN1, CLTC, CMPK1, CNOT4, CNR1, CNTNAP2, COG5, COQ10B, COX7A1, CPD,
CPE, CRAT, CREB1, CREBBP, CRISPLD2, CRKL, CROT, CSRNP2, CTNNA1, CTNNBIP1, CTNND2, CTR9, CTSK, CUL1, CUL3, CUX1, CYB561, CYFIP2, CYLD, CYTH1, DAPK1, DBH, DCLK1, DCUN1D1, DDC,
DDX3X, DENND1B, DENND2A, DERA, DGCR2, DHX40, DICER1, DIRAS2, DIS3, DKK3, DLC1, DLG1, DLG5, DMTF1, DMXL1, DMXL2, DNAJB6, DNAJB9, DNAJC13, DNAJC15, DNAJC6, DNAJC8, DNM3, DOCK3, DOCK4,
DOP1A, DPP6, DPP8, DPYSL3, DRC9, DSE, DST, DUSP22, DUSP3, DYNC1H1, DYNC1I1, DYNLT3, DYRK4, DZIP3, ECEL1, EFCAB14, EFNA5, EFNB3, EFR3A, EHBP1, EHD3, EID1, EIF3A, EIF4ENIF1, EIF4G3,
ELMO2, ELOVL4, ELP1, EMC1, ENO2, ENOX1, ENOX2, ENTPD4, EP300, EPAS1, EPB41L1, EPB41L3, EPHA5, EPM2A, EPS15, ERC2, ESYT1, EXOC1, EXOSC10, EYA1, EZH1, FAM131A, FAM131B, FAM13B, FAM184A,
FAM222B, FAM32A, FAM3C, FAM53C, FARP2, FBXL12, FBXO11, FBXO3, FBXO38, FBXO41, FBXO42, FBXO9, FBXW11, FECH, FEM1B, FIG4, FILIP1L, FIS1, FKBP1B, FNBP1L, FNDC3A, FOXJ3, FRY, FRZB, FUBP1,
FYN, FZD5, GABBR1, GADD45A, GALNT11, GALNT6, GAP43, GAPVD1, GCC2, GCH1, GDI1, GDPD5, GEM, GET1, GGNBP2, GLS, GNAI1, GNAO1, GNAQ, GNAZ, GNB5, GNE, GNG10, GNG3, GNPTAB,
GNS, GOLGA7, GOLGB1, GOLPH3, GPATCH1, GPR153, GPRASP1, GRIA2, GRIK2, GSN, GTF2E1, GTF2H1, GUCA1A, GUCA1ANB-GUCA1A, H2AZ2, H4C1, H4C11, H4C12, H4C13, H4C14, H4C15, H4C16, H4C2, H4C3, H4C4,
H4C5, H4C6, H4C8, H4C9, HAND1, HARS2, HBP1, HECTD4, HELZ, HERC1, HERC2, HIC2, HIVEP2, HLF, HMGN2, HOXC4, HPCAL4, HSPA2, HTATIP2, ICMT, IFRD1, IFT20, IFT81, IL7, ING3,
INPP1, INPP5A, INPP5F, INSIG2, INSR, IPO9, IQCE, IRF9, ISCA1, ISCU, ITGB1, ITSN2, JAG1, JARID2, JMJD1C, KBTBD2, KCNB1, KCND2, KDM3B, KDM7A, KIAA0232, KIAA0513, KIAA0930, KIF13B, KIF1B,
KIFAP3, KIFBP, KLF10, KLF11, KLHL2, KLHL24, KMT5B, KPNA1, KPNA6, KRIT1, L1CAM, LASP1, LDB2, LEPROT, LHFPL6, LIMK2, LIN7B, LIN7C, LONP2, LPAR1, LPIN1, LPP, LRBA, LRP8, LRRC40,
LRRC42, LRRC47, LRRN3, LRRTM4, LTN1, LUC7L2, LUZP1, LYPLA2, LYST, LZTS1, MACF1, MAD1L1, MAFB, MAGI2, MAP1A, MAP2K1, MAP2K4, MAP3K3, MAP3K5, MAP3K7, MAP4K3, MAPK1, MAPK6, MAPRE2, MAPT,
MARCHF8, MARCKS, MARCKSL1, MBD1, MBNL2, MCF2L, MEAF6, MEAK7, MED13, MED13L, MED21, MED23, MED8, MED9, MEIS2, MFN1, MFN2, MGAT3, MINDY3, MKRN1, MKRN4P, MLXIP, MMD, MMUT, MOAP1,
MON2, MORF4L1, MRS2, MTF2, MTMR3, MTMR4, MTMR9, MTO1, MTOR, MTSS1, MTX2, MUL1, MXRA7, MYCBP2, MYLK, MYO16, MYT1, NAA16, NAB1, NACAD, NAV3, NCBP3, NCOA6, NCOR1, NDRG3,
NDRG4, NDST2, NDUFA5, NEBL, NECAP1, NECTIN3, NEK1, NEK7, NELFCD, NFS1, NFYC, NGRN, NLRP1, NNAT, NOC2L, NOL4, NOL9, NPEPPS, NPTN, NR3C1, NRCAM, NRP1, NSF, NSG2, NSUN6,
NTRK1, NUDCD3, NUP42, OAZ2, OGG1, OPN3, OPTN, ORAI3, OSBP, OSBPL11, OSBPL2, OSBPL3, OSBPL9, OSTM1, PACRG, PACSIN2, PAFAH1B1, PAK3, PAK5, PAM, PANK2, PANK4, PAPOLG, PARK7, PARN,
PARP12, PARP6, PBX1, PBXIP1, PCDH7, PCLO, PCNX2, PCSK1, PCYOX1L, PDE4DIP, PDHX, PDLIM5, PDS5B, PDSS2, PEF1, PEG10, PELI1, PER3, PEX11B, PGAP4, PHC2, PHIP, PHOX2B, PHTF2, PI4KA,
PIGK, PIGV, PIGZ, PIK3CD, PIK3IP1, PIK3R1, PIKFYVE, PINK1, PIP4K2C, PIPOX, PITPNA, PITPNB, PJA2, PKIA, PKIG, PLCB4, PLPPR4, PLXNB2, PLXNC1, PNISR, PNMA2, PNMA8A, PODXL, POMT1, POT1,
POU2F1, PPIP5K2, PPL, PPM1B, PPP1CB, PPP1R8, PPP2CB, PPP3CB, PPP4R1, PPP4R3B, PRDM2, PRKACB, PRKAR1A, PRKAR2B, PRKCB, PRKCI, PRKCZ, PRKRIP1, PRPH, PRRC2B, PSMC2, PSMD11, PSMF1, PTP4A2, PTPN12,
PTPRF, PTPRH, PTPRK, PTPRM, PTPRN2, PUDP, PUM1, PURA, PYROXD1, R3HDM2, RAB11FIP2, RAB15, RAB1A, RAB1B, RAB1C, RAB22A, RAB3GAP1, RAB6B, RAB7A, RABGAP1L, RABGEF1, RABGGTB, RAC1, RAD17, RALBP1,
RALGAPA1, RALGAPB, RALGPS1, RAMP3, RAP1GAP, RAP1GAP2, RAPGEF2, RAPGEF5, RAPGEF6, RB1, RB1CC1, RBM42, RBMS1, REEP5, RERE, RETREG1, REV3L, RFK, RGCC, RGS17, RGS5, RGS7, RHEB, RHOT1, RIMBP2,
RIMS3, RIOK3, RLF, RMI1, RND2, RND3, RNF11, RNF111, RNF38, RNF6, RNFT2, RNMT, ROBO1, RPA2, RPL22, RPN1, RPP14, RPS28, RPS6KA2, RPS6KC1, RRAGC, RSBN1, RSRP1, RTN3, RUBCN,
RUFY3, RUNDC3B, RUNX1T1, S100A6, S100PBP, SAFB2, SAMD4A, SCG2, SCG5, SCN2A, SCN3A, SCN3B, SCN9A, SCP2, SCPEP1, SCRG1, SCRN1, SEC16A, SEC24A, SEC61G, SEMA3E, SEMA3G, SENP6, SERINC1, SERINC3,
SERPINA5, SERPINE2, SERPINI1, SETX, SEZ6L, SFPQ, SFSWAP, SGPL1, SGSM2, SHOC2, SHTN1, SLC18A1, SLC18A2, SLC25A12, SLC25A13, SLC30A1, SLC31A1, SLC35A1, SLC38A10, SLC4A1AP, SLC6A2, SLC9A6, SLCO3A1, SLIT2, SMAP1,
SMARCA1, SMARCC2, SMPDL3A, SNAP25, SNAP29, SNAP91, SNRK, SNX4, SOBP, SOCS5, SORBS1, SORBS2, SOS1, SOS2, SOX4, SPAG9, SPATA2, SPEN, SPOCK1, SPOP, SPRING1, SPTAN1, SPTBN1, SRI, SRPK2,
SRR, SRRM1, SRSF11, SRSF4, SS18L1, SSX2IP, ST7, STAC, STAT3, STEAP3, STK38, STK39, STMN1, STMN2, STMN4, STX12, STYXL1, SUCLA2, SULT4A1, SUPT7L, SV2A, SV2B, SYBU, SYF2, SYN2,
SYN3, SYNE1, SYNE3, SYNGR3, SYNJ1, SYNM, SYT11, SYT17, TAB2, TAF2, TAF5, TAX1BP1, TBC1D9, TBP, TCAF1, TCF4, TCF7L2, TDRD12, TDRD7, TECPR2, TERF2IP, TFAP2B, TG, TGOLN2, THSD7A,
TIA1, TIMM22, TIMP3, TLE4, TLN2, TM2D1, TM2D3, TMCC1, TMEM222, TMEM255A, TMEM35A, TMEM45A, TMEM50A, TMEM59, TMEM80, TMUB2, TMX4, TNC, TNKS, TNKS2, TPM1, TPPP3, TRAK2, TRAPPC3, TRAPPC8,
TRIB3, TRIM2, TRIM33, TRIM37, TRIM8, TRIP4, TRMT5, TRNAU1AP, TRRAP, TSC1, TSC22D1, TSG101, TSPYL1, TSPYL4, TSPYL6, TTC39A, TTC4, TTLL1, TUBA1A, TUBA1C, TUBB2A, TUBGCP4, TULP4, TUT4, TUT7,
TXNIP, TYW1, TYW1B, U2SURP, UBE2E3, UBE3C, UBE4B, UBL3, UBR2, UBR4, UBR5, UBXN2B, UFM1, UNC13B, UQCC1, URGCP, USP15, USP24, USP33, USP48, USP9X, VAMP3, VAPA, VEZF1, VPS13B,
VPS13C, VPS13D, VPS35, VPS41, VPS4B, VPS54, WASF1, WASHC4, WBP1L, WDFY3, WDR37, WDR47, WDR7, WDR73, WIPF1, WIPF2, WIPI2, WNT4, WSCD1, WTAP, XK, XPNPEP1, XYLT1, YIPF1, YKT6,
YPEL1, YWHAH, ZBTB16, ZBTB18, ZBTB20, ZBTB40, ZC3H13, ZCCHC10, ZCCHC14, ZDHHC17, ZDHHC3, ZDHHC6, ZFC3H1, ZFHX4, ZFP36L2, ZFPM2, ZFYVE16, ZHX2, ZKSCAN1, ZMIZ1, ZMYM4, ZMYND8, ZNF12, ZNF180, ZNF189,
ZNF277, ZNF292, ZNF3, ZNF318, ZNF324, ZNF324B, ZNF329, ZNF423, ZNF512B, ZNF804A, ZNHIT1, ZXDC, ZZEF1, ZZZ3
